Organism: Homo sapiens
Source: Harmonizome dataset DISEASES Text-mining Gene-Disease Association Evidence Scores
Set type: disease
Association: gene-disease associations from automated text-mining of biomedical literature
Measurement: association by text-mining

Genes (90):
- COL6A1 (collagen type VI alpha 1 chain)
- LSR (lipolysis stimulated lipoprotein receptor)
- BMP2 (bone morphogenetic protein 2)
- KLK8 (kallikrein related peptidase 8)
- TMTC1 (transmembrane O-mannosyltransferase targeting cadherins 1)
- HSF4 (heat shock transcription factor 4)
- AVPR2 (arginine vasopressin receptor 2)
- PARP14 (poly(ADP-ribose) polymerase family member 14)
- IVD (isovaleryl-CoA dehydrogenase)
- CAPN15 (calpain 15)
- PSMD13 (proteasome 26S subunit, non-ATPase 13)
- CD6 (CD6 molecule)
- VASN (vasorin)
- CST7 (cystatin F)
- HFM1 (helicase for meiosis 1)
- CYREN (cell cycle regulator of NHEJ)
- NOTCH1 (notch receptor 1)
- TNF (tumor necrosis factor)
- PDLIM2 (PDZ and LIM domain 2)
- IL1B (interleukin 1 beta)
- REXO2 (RNA exonuclease 2)
- PLA2G1B (phospholipase A2 group IB)
- TSKU (tsukushi, small leucine rich proteoglycan)
- ACAN (aggrecan)
- EPM2A (EPM2A glucan phosphatase, laforin)
- TAC1 (tachykinin precursor 1)
- GRM6 (glutamate metabotropic receptor 6)
- BIN3 (bridging integrator 3)
- RICTOR (RPTOR independent companion of MTOR complex 2)
- ARHGEF1 (Rho guanine nucleotide exchange factor 1)
- CCL23 (C-C motif chemokine ligand 23)
- IHH (Indian hedgehog signaling molecule)
- UBE2K (ubiquitin conjugating enzyme E2 K)
- BMP3 (bone morphogenetic protein 3)
- CCNA2 (cyclin A2)
- FBXW2 (F-box and WD repeat domain containing 2)
- ATF3 (activating transcription factor 3)
- GCH1 (GTP cyclohydrolase 1)
- ZC3H12D (zinc finger CCCH-type containing 12D)
- TNFRSF1B (TNF receptor superfamily member 1B)
- TBX1 (T-box transcription factor 1)
- PGRMC1 (progesterone receptor membrane component 1)
- IL1RN (interleukin 1 receptor antagonist)
- IRX2-DT (IRX2 divergent transcript)
- TAF8 (TATA-box binding protein associated factor 8)
- GRM4 (glutamate metabotropic receptor 4)
- SLC1A2 (solute carrier family 1 member 2)
- RFX1 (regulatory factor X1)
- IL6 (interleukin 6)
- AIF1 (allograft inflammatory factor 1)
- DCD (dermcidin)
- PPARGC1B (PPARG coactivator 1 beta)
- RBFOX3 (RNA binding fox-1 homolog 3)
- SNRPD1 (small nuclear ribonucleoprotein D1 polypeptide)
- NGF (nerve growth factor)
- GFAP (glial fibrillary acidic protein)
- LRBA (LPS responsive beige-like anchor protein)
- KLHL27 (kelch like family member 27)
- NDUFS2 (NADH:ubiquinone oxidoreductase core subunit S2)
- HHAT (hedgehog acyltransferase)
- SERPINA2 (serpin family A member 2 (gene/pseudogene))
- CEBPD (CCAAT enhancer binding protein delta)
- HTN3 (histatin 3)
- MMP3 (matrix metallopeptidase 3)
- MATK (megakaryocyte-associated tyrosine kinase)
- EDA (ectodysplasin A)
- SACS (sacsin molecular chaperone)
- AKT3 (AKT serine/threonine kinase 3)
- CNOT2 (CCR4-NOT transcription complex subunit 2)
- IFT122 (intraflagellar transport 122)
- NPS (neuropeptide S)
- ECE1 (endothelin converting enzyme 1)
- IL1A (interleukin 1 alpha)
- KNTC1 (kinetochore associated 1)
- BDNF (brain derived neurotrophic factor)
- TTR (transthyretin)
- PENK (proenkephalin)
- PTGS2 (prostaglandin-endoperoxide synthase 2)
- NF1 (neurofibromin 1)
- ANKRD11 (ankyrin repeat domain 11)
- TOP3A (DNA topoisomerase III alpha)
- SPG7 (SPG7 matrix AAA peptidase subunit, paraplegin)
- GRM1 (glutamate metabotropic receptor 1)
- ADO (2-aminoethanethiol dioxygenase)
- C1orf167 (chromosome 1 open reading frame 167)
- GAP43 (growth associated protein 43)
- LAX1 (lymphocyte transmembrane adaptor 1)
- LY96 (lymphocyte antigen 96)
- DAXX (death domain associated protein)
- NPC1 (NPC intracellular cholesterol transporter 1)

Gene set: radiculopathy
